GO term: nicotinamidase activity
Species: Arabidopsis thaliana
Database: Gene Ontology annotations
Description: Catalysis of the reaction: nicotinamide + H2O = nicotinate + NH4+.
Identifier: GO:0008936
Parent terms: is a amidase activity
Aspect: molecular function
Evidence codes: IBA biological aspect of ancestor; IDA direct assay; IEA electronic annotation; IMP mutant phenotype

Genes annotated directly (3):
- NIC2 (nicotinamidase 2): enables, IDA PMID:17587307; IEA; IBA
- NIC1 (nicotinamidase 1): enables, IDA PMID:17335512; IMP PMID:17335512; IEA; IBA
- NIC3 (nicotinamidase 3): enables, IDA PMID:17587307; IEA; IBA
